pseudohypoparathyroidism type 1B
Rattus norvegicus, Rat Genome Database disease ontology annotations

A pseudohypoparathyroidism characterized by isolated renal parathyroid hormone (PTH) resistance resulting in hypocalcemia, hyperphosphatemia and elevated PTH levels that has material basis in mutations that alter the methylation pattern of GNAS on 20q13.32. Mutations in GNAS, GNAS-AS1, and STX16 have been shown to alter the methylation pattern of GNAS.

Identifier: DOID:0080222
Synonyms: PHD1b; PHD Ib; PHP1B; PHP IB; pseudohypoparathyroidism type IB
Parent terms: is a pseudohypoparathyroidism
Evidence codes: ISO sequence orthology

Genes annotated directly (3):
- Ghsr (growth hormone secretagogue receptor): ISO from ClinVar PMID:17595244
- Gnas (GNAS complex locus): ISO from OMIM; ISO from ClinVar PMID:10980525; ISO PMID:12621129; 3 more
- Stx16 (syntaxin 16): ISO from OMIM
